GO term: catalase activity
Species: Aspergillus nidulans FGSC A4
Database: Gene Ontology annotations
Description: Catalysis of the reaction: 2 H2O2 = O2 + 2 H2O.
Identifier: GO:0004096
Synonyms: catalase reaction
Parent terms: is a peroxidase activity
Aspect: molecular function
Evidence codes: IBA biological aspect of ancestor; IDA direct assay; IEA electronic annotation; IMP mutant phenotype

Genes annotated directly (5):
- ANIA_08553 (catalase): enables, IBA; IEA
- catA (catalase catA): enables, IMP PMID:8598056; IBA; IEA
- fgaCat (catalase catC): enables, IDA PMID:11157957; IBA; IEA
- katG: enables, IDA PMID:11157957; IBA; IEA
- catB: enables, IBA; IEA
